GCN1
Homo sapiens, miEAA, miRTarBase mature

microRNAs (13):
- hsa-miR-149-5p
- hsa-miR-185-5p
- hsa-miR-1226-3p
- hsa-let-7b-5p
- hsa-miR-222-3p
- hsa-miR-221-3p
- hsa-miR-328-3p
- hsa-miR-423-3p
- hsa-miR-484
- hsa-let-7a-5p
- hsa-miR-425-3p
- hsa-miR-1293
- hsa-miR-18a-3p
